G protein-coupled photoreceptor activity
Canis lupus familiaris, Gene Ontology annotations

Combining with incidental electromagnetic radiation, particularly visible light, and transmitting the signal across the membrane by activating an associated G-protein; promotes the exchange of GDP for GTP on the alpha subunit of a heterotrimeric G-protein complex.

Identifier: GO:0008020
Synonyms: G protein coupled photoreceptor activity; G-protein coupled photoreceptor activity; photoreceptor activity, G-protein coupled
Parent terms: is a G protein-coupled receptor activity; is a photoreceptor activity
Aspect: molecular function
Evidence codes: IBA biological aspect of ancestor; IEA electronic annotation; ISS sequence or structural similarity

Genes annotated directly (4):
- OPN5 (opsin 5): enables, IBA; IEA
- OPN3 (opsin 3): enables, IBA; IEA
- OPN4 (opsin 4): enables, IBA; IEA
- RHO (rhodopsin): enables, IBA; ISS

Genes annotated directly: enables, IBA (6):
- GPR88 (G protein-coupled receptor 88)
- GPR52 (G protein-coupled receptor 52)
- OPN1LW (opsin 1, long wave sensitive)
- OPN1SW (opsin 1, short wave sensitive)
- RGR (retinal G protein coupled receptor)
- GPR21 (G protein-coupled receptor 21)
